Organism: Homo sapiens
Source: Gene Ontology annotations
Aspect: biological process
Evidence codes: IEA electronic annotation; ISS sequence or structural similarity

Genes annotated directly (2):
- PIAS1 (protein inhibitor of activated STAT 1): involved in, IEA
- TCF4 (transcription factor 4): involved in, IEA; ISS PMID:8978694

Further genes annotated to more specific terms (171):
ASF1A, BAZ1A, BAZ2A, BDP1, BRCA2, BRF1, BRF2, CABIN1, CDC45, CDT1, CHAF1A, CHAF1B, CHRAC1, DMC1, DNAJC9, DR1, ESR1, GRWD1, GTF2A1, GTF2A2, GTF2B, GTF2E1, GTF2E2, GTF2H5, H1-0,
H1-1, H1-10, H1-2, H1-3, H1-4, H1-5, H1-6, H1-8, H1-9P, H2AB1, H2AB2, H2AX, H2BC1, H2BC10, H2BC11, H2BC13, H2BC14, H2BC15, H2BC21, H2BC3, H2BC9, H3-3A, H3-4, H3C1, H3C13,
H4C1, H4C7, HIRA, HMBOX1, HMGB2, HP1BP3, KAT6A, KAT6B, LINC02218, MACROH2A1, MACROH2A2, MED1, MED10, MED11, MED14, MED15, MED16, MED17, MED18, MED19, MED20, MED21, MED22, MED23, MED24,
MED25, MED26, MED27, MED28, MED29, MED30, MED31, MED4, MED6, MED7, MED8, MED9, NAA60, NAP1L1, NAP1L2, NAP1L3, NAP1L4, NAP1L5, NAP1L6P, NASP, NFKBIZ, NPM1, PADI4, POLE3, POLR1E,
RAD51, RAD51C, RAD52, RRN3, RSF1, SART3, SET, SETSIP, SFR1, SHPRH, SMARCA4, SMARCA5, SMARCB1, SOX9, SPIDR, SPTY2D1, SSRP1, SUPT16H, SWI5, SWSAP1, TAF1, TAF10, TAF11, TAF11L10, TAF11L11,
TAF11L12, TAF11L13, TAF11L14, TAF11L2, TAF11L3, TAF11L4, TAF11L5, TAF11L6, TAF11L7, TAF11L8, TAF11L9, TAF12, TAF13, TAF1B, TAF1C, TAF1L, TAF2, TAF3, TAF4, TAF5, TAF6, TAF6L, TAF7, TAF7L, TAF8,
TAF9, TBP, TSPY1, TSPY10, TSPY2, TSPY3, TSPY4, TSPY8, TSPY9, TSPYL1, TSPYL2, TSPYL3, TSPYL4, TSPYL5, TSPYL6, UBN1, UBN2, UBTF, UBTFL1, UBTFL6, ZSWIM7

GO term: protein-DNA complex assembly
The aggregation, arrangement and bonding together of proteins and DNA molecules to form a protein-DNA complex.
Identifier: GO:0065004
Synonyms: DNA-protein complex assembly
Parent terms: is a protein-containing complex assembly; is a protein-DNA complex organization
Child terms with annotated genes: DNA recombinase assembly (10); nucleotide-excision repair, preincision complex assembly (1); nucleosome assembly (79); pre-replicative complex assembly (1); transcription preinitiation complex assembly (78); DNA replication preinitiation complex assembly (2); telomere-telomerase complex assembly (1)
